microRNA set: negative regulation of double-strand break repair via homologous recombination (GO:2000042)
Species: Mus musculus
Database: miEAA, GO Annotations indirect mature

microRNAs (59):
- mmu-miR-674-5p
- mmu-miR-544-5p
- mmu-miR-5135
- mmu-miR-151-3p
- mmu-miR-410-3p
- mmu-miR-3473d
- mmu-miR-129-5p
- mmu-miR-298-5p
- mmu-miR-5113
- mmu-miR-6380
- mmu-miR-546
- mmu-miR-669b-5p
- mmu-miR-706
- mmu-miR-3102-5p
- mmu-miR-717
- mmu-miR-3082-5p
- mmu-miR-3064-5p
- mmu-miR-1199-5p
- mmu-miR-3085-3p
- mmu-miR-466f-3p
- mmu-miR-3065-5p
- mmu-miR-3110-5p
- mmu-miR-10b-5p
- mmu-miR-324-3p
- mmu-miR-24-3p
- mmu-miR-297a-5p
- mmu-miR-758-3p
- mmu-miR-129-1-3p
- mmu-miR-709
- mmu-miR-344d-3p
- mmu-miR-10a-5p
- mmu-miR-669c-3p
- mmu-miR-301b-3p
- mmu-miR-129-2-3p
- mmu-miR-804
- mmu-miR-541-5p
- mmu-miR-223-3p
- mmu-miR-1896
- mmu-miR-5101
- mmu-miR-344e-3p
- mmu-miR-466q
- mmu-miR-339-5p
- mmu-miR-467f
- mmu-miR-329-3p
- mmu-miR-3961
- mmu-miR-362-3p
- mmu-miR-342-3p
- mmu-miR-1195
- mmu-miR-17-5p
- mmu-miR-3089-5p
- mmu-miR-5125
- mmu-miR-124-3p
- mmu-miR-377-3p
- mmu-miR-3097-3p
- mmu-miR-5617-5p
- mmu-miR-665-3p
- mmu-miR-3084-3p
- mmu-miR-876-5p
- mmu-miR-3109-3p
